# Factor XIII subunit A deficiency

Organism: Homo sapiens
Source: Human Phenotype Ontology gene annotations

Deficiency of factor XIII subunit A, leading to a reduced factor XIII activity. Activated Factor XIII cross-links fibrin polymers solidifying the clot.

Genes with this phenotype in their diseases (1):
- F13A1 (coagulation factor XIII A chain): factor XIII, A subunit, deficiency of (OMIM:613225, 2/2)

Identifier: HP:0040233
Synonyms: Reduced factor XIII, subunit A
Parent terms: is a Reduced factor XIII activity
